Organism: Arabidopsis thaliana
Source: AGRIS AtRegNet

Confirmed direct targets, PMID 25533953 (2):
PGSIP3, PHB

Confirmed direct targets, repressed, PMID 25490916 (1):
- REV (Homeobox-leucine zipper family protein / lipid-binding START domain-containing protein)

Unconfirmed direct targets, activated, PMID 25265867 (1):
- VND7 (vascular related NAC-domain protein 7)

Transcription factor: KNAT7 (AT1G62990)
